hydroxymethylglutaryl-CoA reductase (NADPH) activity
Canis lupus familiaris, Gene Ontology annotations

Catalysis of the reaction: (R)-mevalonate + CoA + 2 NADP+ = (S)-3-hydroxy-3-methylglutaryl-CoA + 2 H+ + 2 NADPH.

Identifier: GO:0004420
Parent terms: is a oxidoreductase activity, acting on the CH-OH group of donors, NAD or NADP as acceptor
Aspect: molecular function
Evidence codes: IEA electronic annotation

Genes annotated directly (1):
- HMGCR (3-hydroxy-3-methylglutaryl-CoA reductase): enables, IEA
